Gene list: progressive inability to walk
Species: Homo sapiens
Database: Harmonizome dataset HPO Gene-Disease Associations
Link: http://compbio.charite.de/hpoweb/showterm?id=HP:0002505
Set type: phenotype
Association: gene-phenotype associations by mapping disease genes to disease phenotypes
Measurement: association by data aggregation

Genes (10):
- ADAR (adenosine deaminase RNA specific)
- AP4S1 (adaptor related protein complex 4 subunit sigma 1)
- CLN3 (CLN3 lysosomal/endosomal transmembrane protein, battenin)
- ERBB4 (erb-b2 receptor tyrosine kinase 4)
- GDAP1 (ganglioside induced differentiation associated protein 1)
- HYCC1 (hyccin PI4KA lipid kinase complex subunit 1)
- SLC9A6 (solute carrier family 9 member A6)
- SUCLA2 (succinate-CoA ligase ADP-forming subunit beta)
- TK2 (thymidine kinase 2)
- TWNK (twinkle mtDNA helicase)
